# melanosome membrane

Organism: Homo sapiens
Source: Harmonizome dataset GO Cellular Component Annotations 2015
Set type: cellular component

The lipid bilayer surrounding a melanosome. (Gene Ontology, GO_0033162)

Genes (8):
TH, OCA2, SLC45A2, DCT, GPR143, TYR, DTNBP1, TYRP1

Link: http://amigo.geneontology.org/amigo/term/GO:0033162
